Organism: Escherichia coli K-12
Source: Gene Ontology annotations
Aspect: molecular function
Evidence codes: EXP inferred from experiment; IEA electronic annotation

Genes annotated directly (1):
- lhgD (L-2-hydroxyglutarate dehydrogenase): enables, EXP PMID:30498244; IEA

GO term: (S)-2-hydroxyglutarate dehydrogenase (quinone) activity
Catalysis of the reaction: (S)-2-hydroxyglutarate + a quinone = 2-oxoglutarate + a quinol.
Identifier: GO:0140696
Synonyms: L-2-hydroxyglutarate dehydrogenase activity
Parent terms: is a oxidoreductase activity, acting on the CH-OH group of donors, quinone or similar compound as acceptor; is a (S)-2-hydroxyglutarate dehydrogenase activity
